Rare Diseases GeneRIF Gene Lists
Organism: Homo sapiens
Source: Enrichr
Each entry lists genes associated with a disease.

Coloboma of eye lens: GALT, OLFM2, TMX3, SALL4, ADAMTSL4, MAB21L2, CRYAA, TFAP2A
Coloboma of optic papilla: PORCN, FOXE3, SH3PXD2B, MMP19, CHD7, PAX6, PITX2, PAX2
Complement component 2 deficiency: LMAN1, C4B, C1QA, IGHG2, SERPING1, C4A, C2, C3
Cone dystrophy X-linked with tapetal-like sheen: OPN1LW, OPN1MW, CNGB3, CNGA3, PDE6C, GNAT2
Congenital bilateral absence of the vas deferens: TGFB1, EDNRA, ADGRG2, CASP9, CASP3, CFTR
Congenital chloride diarrhea: SLC26A3, SLC26A2, MYO5B, TNF, SLC26A4
Congenital hepatic fibrosis: SOCS3, PKD1, PKHD1, TMEM67, RPGRIP1L, CC2D2A, NFE2L2, JAK2
Congenital mitral stenosis: TBX2, KMT2D, HSPA1A, PTPN11, TBX5, FBN2
Congenital nephrotic syndrome Finnish type: CRB2, WT1, KIRREL2, NPHS1, NPHS2, ACTN4
Nephrogenic Systemic Fibrosis: TGFB1, TGM2, EDNRA, EDN1, RCN1, SNAI1, DCN
Corneal dystrophy Avellino type: TGFB1, SEL1L, TGFBI, MIR181A1, MIR21, CHST6, MIR181A2
Coronary arteries congenital malformation: SMAD3, NTRK2, ELN, ENG, LTBP1, ZFPM2, VEGFA
Crandall syndrome: RECQL4, FMR1, SERPINE1, SCN1A, LOXL1
Cranioectodermal dysplasia: SPAG17, DPH1, IFT52, WDR19, IFT172, IFT122, WDR35
Creatine deficiency X-linked: GAMT, SLC25A1, SLC6A8, GATM, BCAP31, GK, SMS, ABCD1
Cryptogenic Organizing Pneumonia: TGFB1, SHH, ING4, CADM1, MIF, TNC, EGFR, PTGS2
Cryptophthalmos: GRIP1, ITGB1, FRAS1, SOX2, FREM1, FREM2
Cushing syndrome familial: EDNRA, USP8, PRKAR1A, ARMC5, MC4R, AIP
Cutaneous anthrax: ITGB1, C1QA, ANTXR1, PON1, ITGA2, ADA
Cyclic vomiting syndrome: RYR2, CNR1, TUBB3, OPRM1, MT-CO1, RNR2
Danon disease: LAMP2, LAMP3, PRKAG2, TFEB, MOGS, PIK3R4, SPINK1
Dentin dysplasia type 1: DLX3, SSUH2, PEX6, MEPE, DSPP
Dianzani autoimmune lymphoproliferative syndrome: IL17A, UNC13D, SH2D1A, FAS, TIMP1, IL17F
Diastrophic dysplasia: SLC26A3, SLC26A2, COL9A1, SLC26A4, CHST3, PAPSS2
Diencephalic syndrome: COL2A1, COL1A1, ALMS1, WDR73, IGF2BP3, SIM2, H19, DACT2
Disseminated infection with mycobacterium avium complex: HLA-DQB1, CIITA, HLA-DMA, RAG1, CFTR, HLA-DRB1
Double outlet left ventricle: NPHP4, MATR3, PITX2, NKX2-5, CFC1
Dowling-Degos disease: POGLUT1, PSENEN, KRT5, POFUT1, HSPA8, KRT14, ADAM10
Dubowitz syndrome: NSUN2, UBE3B, LIG4, USB1, GRHL2
Dyschromatosis universalis hereditaria: POMC, MAP2K2, KITLG, ABCB6, GNAS, ADAR, SASH1, TP53
Dyskeratosis congenita autosomal dominant: DKC1, TERT, TERC, TINF2, NOP10, RMRP
Dyskeratosis congenita autosomal recessive: DKC1, TERT, TERC, USB1, NOP10, RTEL1, RMRP, NHP2
Dyssynergia cerebellaris myoclonica: MVK, TBP, JPH3, HTT, ATXN7, GOSR2, MTHFR, ATN1
Dystonia 10: PRRT2, DCAF17, TOR1A, TIMM8A, POC1B, COMT, CLCN1
Dystonia 6 torsion: GNAL, TOR1A, DYT21, THAP1, SLC6A3
Dystonia 7 torsion: TBP, TOR1A, TOR1B, DRD1, DYT21, THAP1, SLC6A3
Dystrophinopathy: SGCG, FKRP, DYSF, LTBP4, DMD, UTRN, AQP4, AQP1
Eales disease: IL4, IL10, IL6, IFNG, TNF
Ebstein's anomaly: NPPB, TPM1, FLNA, GATA4, MT-ND1, NKX2-5, SLC19A2, MYH7
Ectopic ossification familial type: ACVR1, IFITM5, VDR, BMP2, COL6A1, GNAS, RSPRY1
